microRNA set: regulation of aldosterone metabolic process (GO:0032344)
Species: Mus musculus
Database: miEAA, GO Annotations indirect mature

microRNAs (2):
- mmu-miR-129-5p
- mmu-miR-541-5p
